# actin filament bundle organization

Organism: Nakaseomyces glabratus CBS 138
Source: Gene Ontology annotations
Aspect: biological process
Evidence codes: IEA electronic annotation

A process that results in the assembly, arrangement of constituent parts, or disassembly of an actin filament bundle.

Genes annotated directly (2):
- CAGL0F00671g: acts upstream of or within, IEA
- CAGL0L12144g: acts upstream of or within, IEA

Further genes annotated to more specific terms (2):
- CAGL0B02035g
- CAGL0H00891g

Identifier: GO:0061572
Parent terms: is a actin filament organization
Child terms with annotated genes: actin filament bundle assembly (2); actin filament bundle distribution (2); formin-nucleated actin cable organization (2)
